Disease: Dermoid Cyst
Species: Homo sapiens
Database: DisGeNET, all sources
UMLS: C0011649
Class: Neoplastic Process

Score 0.1 to 0.3 (5):
- ALX3 (ALX homeobox 3)
- MSX2 (msh homeobox 2)
- TFAP2A (transcription factor AP-2 alpha)
- ZSWIM6 (zinc finger SWIM-type containing 6)
- VANGL1 (VANGL planar cell polarity protein 1)

Score below 0.1, mostly text-mined (28):
TP53, KRAS, PTCH1, AFP, ASIP, ASPA, BCR, BRAF, C3, TNFRSF8, CD38, EGFR, ERV3-1, KIT, KRT10, MLH1, PTEN, SHH, AKR1C3, ATG5, A1CF, CREBZF, PPP1R2C, ROPN1L, MUC16,
TMTC3, ASPM, MIR99A
